Set: KIAA1377
Species: Homo sapiens
Database: Harmonizome dataset Pathway Commons Protein-Protein Interactions
Description: centrosomal protein 126kDa.  (NCBI Entrez Gene Database, 57562)
Link: http://www.ncbi.nlm.nih.gov/gene/57562
Set type: interacting protein
Association: protein-protein associations from low-throughput or high-throughput protein-protein interaction data
Measurement: association by data aggregation

Genes (97):
AIMP2, AKTIP, APLP1, ARIH2, ATP6V1F, ATRX, BARD1, BMI1, BRD1, BRD7, C11orf58, CDKN2B, CRCT1, CSTF2, DGCR6, DISC1, DLEU1, DNM1, DUSP12, DUSP23, EIF2S2, EIF6, EPN1, FEZ1, FGFR3,
FXR1, GADD45G, GEMIN7, GET4, GIT1, GOLGB1, GPRASP2, GSTO1, HAP1, HMOX2, HTT, IMMT, ING5, ITGB3BP, KAT5, KAT7, KBTBD7, KIF15, KLHL20, KPNA2, LAMTOR5, LPL, LRIF1, LRRC1, LUC7L2,
MAD2L1BP, MAPK9, MRPS6, MYZAP, NAP1L5, NAT9, NPM3, NSF, NUDT21, ODF2L, OFD1, PBK, PDCD5, PFDN1, PIK3R3, PMF1, POLD1, PPP1CA, PPP1CC, PRKRA, PTPRS, RAB27A, RAN, RBM23, RETREG2,
RGS2, RIF1, ROGDI, RPA2, RUVBL1, SAT1, SIRAL1, SMAD9, SNRPG, SPDL1, STAU2, SUPT5H, TFG, TNFRSF14, TNFSF11, TOMM20, TTR, TXNDC9, VIM, YAE1, YWHAZ, ZNF24
